Gene set: Oliguria
Species: Homo sapiens
Database: Enrichr library DisGeNET
Set type: genes associated with a disease
Resource: https://www.disgenet.org

Genes (9):
AVPR2 CAV1 CCN2 CCR6 HBG2 HLA-DRB1 IRF5 POMC UOX
